TBP (TATA-box binding protein)
Homo sapiens, ChEA3 tissue library, osteoblast

Content: genes co-expressed with the factor in samples of this tissue

Co-expressed genes (300):
ATRIP, ZNF830, ZNF256, METTL18, RPF1, SERHL2, PMS2P1, MARS2, HPF1, RPSAP9, INTS14, CALML4, DHX33, GPR3, NOLC1, PDSS1, ZNF560, RTN4IP1, MB21D2, NOP16, RP11-302B13.5, BTF3L4P2, FGFBP3, SYCE3, ZMYND19,
RAD54B, PSD, NUDT8, NT5M, APOM, ZNF738, GPR19, CITED1, C18ORF21, THAP10, SHLD3, NXT1, NOX1, DYRK4, METTL1, RPS2P32, RIBC2, MT1F, WDR53, SCGB3A1, TOR2A, FANCB, TRMT6, ZBTB9, RUMY3,
TMEM52, RUMY4, FAM184A, UQCC6, CLP1, MAP6D1, BORA, GTF2B, RUMY2, RP11-564D11.3, ATP23, GNA15, PET117, TIGD3, MKS1, TXNL4B, TRMT10C, RPS7P10, KDM4D, SIGIRR, BAZ1A, CR1L, COCH, TTF1, CFAP45,
KLRC3, ATP5MC1P4, TRMT10A, CSTF2, NUDCD1, HYI, SUPT3H, LIPT2, DHRS11, NUP62CL, MYCBP, FUOM, RBM4B, BATF3, DLK2, FTH1P19, ENDOG, MED19, SLF1, BAAT, CHCHD4, GZMA, C9orf43, ZNF749, PINX1,
NPM1P9, TMA16, TNNI3, PSMB2, RP11-83J16.1, HBQ1, RPL7AP66, ABC13-47656900H15.1, LKAAEAR1, MED26, MRPS31, TLCD1, TMSB15A, RP11-343H5.4, NUFIP1, NEURL3, MIS18A, STYXL1, HNRNPA1L2, CTD-2298J14.1, AC131097.4, PIGU, CYP4F2, ST20-MTHFS, FOXO1B,
BOLA3P4, EIF2B4, PDYN, FABP5P7, CH17-13I23.3, PSMC1P1, AC073135.3, CHURC1-FNTB, CABLES2, AC007229.3, NUDT16L1, MTFR2, RPP40, RBM8A, PRPS2, SPMIP4, UBBP4, HBA2, FKBP1B, TMEM191A, TMEM177, RPS3AP47, RBM22, FZD9, JPT1,
PGBD1, NOL11, DOLPP1, AC009506.2, CDRT15L2, RAMAC, DYNLT1, LCE1C, NANOS3, CLEC2A, TMEM186, ZNF138, SDHAF3, ST20, DNAJC17, PIGBOS1, RP11-65N13.6, MRPL30P1, SNRPA1, PRPF38A, HMSD, ICAM3, KANSL2, RP11-1365D11.1, COMTD1,
NKX2-5, EXOSC9, RXRG, TMEM223, C2orf78, RAC3, OTOS, TMCC2, CEP72, LRR1, CALHM6, RLN2, C2orf76, EFNB3, RP11-734J24.1, PRAMEF1, ATF4P3, SRSF7, HNRNPA1P35, VPS72, MAD2L1BP, PIGC, PEMT, REEP1, AC007969.5,
SUMO2P17, DUSP12, ZNF530, C11orf98, CHAC2, SLC25A19, APOO, RP11-38C17.1, RAMP2, DHRS4L2, KRT10-AS1, BIK, RP3-461F17.3, ULK4P1, GOLM2P1, RP11-51O6.1, U82671.8, CATSPER1, CT55, ABC7-42391500H16.4, KHK, EPCAM, SATL1, HMGN2P31, RBAK-RBAKDN,
RPS24P8, MSMB, HSF2, SLBP, PYDC1, SCGB1D2, TRIM51, SERBP1P1, RPL23AP65, PRADC1, PLPPR5, GNL3, RPL21P28, SLC19A1, CDC7, GNG5, ZNF670, STOML3, TIMM8A, AC138517.5, SORD2P, CLDND2, RP11-244H18.4, LRRC26, RP11-298I3.5,
LINC01556, MRPL20, LTV1, RGS19, RP11-345F18.1, RBM4, MARCHF5, NGDN, PELI1, TAF5, LINGO4, TMEM265, C7orf33, MSL3B, C6orf52, DIMT1, XXYAC-YRM2136_A.2, TIMM17B, ABHD17AP3, RP11-10G12.1, CAMTA1, VPS25, TBCB, GPR149, SPINK2,
APOBEC3B, SMIM1, RP11-476I15.6, GTF2H4, DEFB4B, RP11-643G16.3, NEXMIF, RP1-59B16.1, CRYBG2, CTB-25J19.1, CCNA1, NPM1P10, OR2B6, CDKN2AIP, KRT222, S100A2, AP000580.1, BORCS7-ASMT, SPAG1, NT5C3A, RP11-108M9.5, RP11-134E15.2, RPL7AP11, RBMX2, PIERCE1
